Organism: Homo sapiens
Source: Enrichr library Rummagene signatures
Set type: gene sets mined from supplementary tables of open-access papers
Resource: https://rummagene.com/

Labelled up (18):
- BMP4 (bone morphogenetic protein 4)
- BMP8A (bone morphogenetic protein 8a)
- BMP8B (bone morphogenetic protein 8b)
- DHH (desert hedgehog signaling molecule)
- GLI1 (GLI family zinc finger 1)
- IHH (Indian hedgehog signaling molecule)
- PRKACB (protein kinase cAMP-activated catalytic subunit beta)
- PTCH1 (patched 1)
- SHH (sonic hedgehog signaling molecule)
- SMO (smoothened, frizzled class receptor)
- STK36 (serine/threonine kinase 36)
- WNT1 (Wnt family member 1)
- WNT2B (Wnt family member 2B)
- WNT3 (Wnt family member 3)
- WNT4 (Wnt family member 4)
- WNT5A (Wnt family member 5A)
- WNT5B (Wnt family member 5B)
- WNT9A (Wnt family member 9A)

Gene list: PMC5448617-CAS-108-877-s008.xlsx-KEGG Hedgehog signaling-The Up-Regulated Genes Enriched In KRAS VEGF And Hedgehog Signaling Pathways For Validation
Study: PMC5448617
